Gene list: positive regulation of DNA-templated transcription, elongation (GO:0032786)
Species: Danio rerio
Database: FishEnrichr library GO Biological Process 2018
Set type: genes annotated to a Gene Ontology biological process

Genes (16):
brd4, cdc73, cdk12, cdk13, cdk9, eloca, elocb, gtf2f2a, gtf2f2b, leo1, paf1, skic8, supt16h, supt5h, supt6h, thoc5
